GO term: intracellular canaliculus
Species: Gallus gallus
Database: Gene Ontology annotations
Description: An apical plasma membrane part that forms a narrow enfolded luminal membrane channel, lined with numerous microvilli, that appears to extend into the cytoplasm of the cell. A specialized network of intracellular canaliculi is a characteristic feature of parietal cells of the gastric mucosa in vertebrates.
Identifier: GO:0046691
Synonyms: canalicular membrane
Parent terms: is a cellular anatomical structure; part of apical plasma membrane
Aspect: cellular component
Evidence codes: IEA electronic annotation

Genes annotated directly (1):
- AQP8 (aquaporin 8): located in, IEA
